Organism: Homo sapiens
Source: Harmonizome dataset GO Biological Process Annotations 2023
Set type: biological process
Association: gene-biological process associations from curated gene annotations
Measurement: association by literature curation

Genes (17):
- DDO (D-aspartate oxidase)
- GLUL (glutamate-ammonia ligase)
- GOT2 (glutamic-oxaloacetic transaminase 2)
- ALDH1L1 (aldehyde dehydrogenase 1 family member L1)
- ACOT8 (acyl-CoA thioesterase 8)
- ALDH1L2 (aldehyde dehydrogenase 1 family member L2)
- GAD1 (glutamate decarboxylase 1)
- QPRT (quinolinate phosphoribosyltransferase)
- GOT1 (glutamic-oxaloacetic transaminase 1)
- PM20D2 (peptidase M20 domain containing 2)
- AASDHPPT (aminoadipate-semialdehyde dehydrogenase-phosphopantetheinyl transferase)
- ASPA (aspartoacylase)
- GLUD2 (glutamate dehydrogenase 2)
- ACOT4 (acyl-CoA thioesterase 4)
- ACSF3 (acyl-CoA synthetase family member 3)
- GLUD1 (glutamate dehydrogenase 1)
- MTHFS (methenyltetrahydrofolate synthetase)

Gene set: dicarboxylic acid catabolic process
The chemical reactions and pathways resulting in the breakdown of dicarboxylic acids, any organic acid containing two carboxyl (-COOH) groups. (Gene Ontology, GO_0043649)
Link: http://amigo.geneontology.org/amigo/term/GO_0043649
